# Agranulocytosis

Organism: Homo sapiens
Source: Enrichr library DisGeNET
Set type: genes associated with a disease
Resource: https://www.disgenet.org

Genes (27):
- CYBB (cytochrome b-245 beta chain)
- NOX3 (NADPH oxidase 3)
- HSPA1B (heat shock protein family A (Hsp70) member 1B)
- ABCB1 (ATP binding cassette subfamily B member 1)
- ASF1A (anti-silencing function 1A histone chaperone)
- TPMT (thiopurine S-methyltransferase)
- RBM45 (RNA binding motif protein 45)
- TAFAZZIN (tafazzin, phospholipid-lysophospholipid transacylase)
- MPO (myeloperoxidase)
- DECR1 (2,4-dienoyl-CoA reductase 1)
- LOC105369230
- GFI1 (growth factor independent 1 transcriptional repressor)
- HSPA4 (heat shock protein family A (Hsp70) member 4)
- HLA-DRB1 (major histocompatibility complex, class II, DR beta 1)
- HSPA2 (heat shock protein family A (Hsp70) member 2)
- CSF3 (colony stimulating factor 3)
- HSPA1A (heat shock protein family A (Hsp70) member 1A)
- ALDH2 (aldehyde dehydrogenase 2 family member)
- TNF (tumor necrosis factor)
- NQO2 (N-ribosyldihydronicotinamide:quinone dehydrogenase 2)
- TBC1D9 (TBC1 domain family member 9)
- NCOA5 (nuclear receptor coactivator 5)
- MBL2 (mannose binding lectin 2)
- ITGAL (integrin subunit alpha L)
- HLA-B (major histocompatibility complex, class I, B)
- HLA-DQB1 (major histocompatibility complex, class II, DQ beta 1)
- CSF2 (colony stimulating factor 2)
